Organism: Homo sapiens
Source: HGNC gene groups

Members (36):
CD177 CD59 GML GPIHBP1 LY6D LY6E LY6G5B LY6G5C LY6G6C LY6G6D LY6G6E LY6G6F LY6H LY6K LY6L LY6S LYNX1 LYPD1 LYPD2 LYPD3 LYPD4 LYPD5 LYPD6 LYPD6B LYPD8
PATE1 PATE2 PATE3 PATE4 PINLYP PLAUR PSCA SLURP1 SLURP2 SPACA4 TEX101

Gene group: LY6/PLAUR domain containing (LYPD)
Identifier: HGNC group 1226
